Organism: Dictyostelium discoideum
Source: Gene Ontology annotations
Aspect: biological process
Evidence codes: IEA electronic annotation

Genes annotated directly (1):
- arsB (arsenite transport subunit B): involved in, IEA

GO term: detoxification of arsenic-containing substance
Any process that reduces or removes the toxicity of compounds containing arsenic, including arsenates, arsenites, and arsenides. These include transport of such compounds away from sensitive areas and to compartments or complexes whose purpose is sequestration of arsenic or arsenic-containing compounds.
Identifier: GO:0071722
Synonyms: detoxification of arsenic
Parent terms: is a detoxification; part of response to arsenic-containing substance
